GO term: ferredoxin-NADP+ reductase activity
Species: Candidozyma auris
Database: Gene Ontology annotations
Description: Catalysis of the reaction: 2 reduced [2Fe-2S]-[ferredoxin] + NADP+ + H+ = 2 oxidized [2Fe-2S]-[ferredoxin] + NADPH.
Identifier: GO:0004324
Synonyms: ferredoxin-NADP reductase activity
Parent terms: is a ferredoxin-[NAD(P)H] reductase activity
Aspect: molecular function
Evidence codes: IEA electronic annotation

Genes annotated directly (1):
- B9J08_000127: enables, IEA
